Organism: Homo sapiens
Source: Enrichr library Rummagene signatures
Set type: gene sets mined from supplementary tables of open-access papers
Resource: https://rummagene.com/

Labelled up (12):
EGR1, EGR4, ELK1, GZF1, IRF2, MAF, MEF2A, PDX1, SMAD3, STAT1, TEAD2, ZBTB14

Gene list: PMC4496176-oncotarget-06-8687-s003.xls-prostate Up-Regulated-00563 Glycosylphosphatidylinositol GPI -Anchor Biosynthesis 16
Study: PMC4496176
